urea transport
Aspergillus nidulans FGSC A4, Gene Ontology annotations

The directed movement of urea into, out of or within the cell. Urea is the water-soluble compound H2N-CO-NH2.

Identifier: GO:0015840
Parent terms: is a one-carbon compound transport; is a nitrogen compound transport
Child terms with annotated genes: urea transmembrane transport (4)
Aspect: biological process
Evidence codes: IBA biological aspect of ancestor; IEA electronic annotation; IMP mutant phenotype

Genes annotated directly (3):
- ANIA_00418 (urea transporter ureA): involved in, IBA; IEA | acts upstream of or within, IMP PMID:20633690; IMP PMID:6814421
- ANIA_02598 (sodium:solute symporter family protein): involved in, IEA
- ANIA_07373 (sodium:solute symporter family protein): involved in, IEA

Further genes annotated to more specific terms (1):
- ANIA_07557 (sodium:solute symporter family protein)
